GOBP_POSITIVE_REGULATION_OF_KINASE_ACTIVITY
Homo sapiens, MSigDB 2026.2.Hs, GO biological process

positive regulation of kinase activity

Exact source: GO:0033674

Members (126):
LEP DDR2 FGFR1 PIK3R5 PDCD10 RASGRP1 CARD10 IGF1 IP6K2 TOM1L1 PIK3CG TLR3 PDGFRB STRADA SESN2 TENM1 TPX2 DSTYK PRKAR1B CRIPTO COPS8 TIGAR NEK10 PRLR RIPK1
TNFRSF1A PTK2B ZNF622 IRGM CDKN1A MRNIP MAP3K7 RHOA KIF14 ETAA1 STK11 TAB2 NEDD9 MAP2K2 ITGB1BP1 ERBB2 DYNAP SRCIN1 EEF1A2 DIPK2A FGF18 LTA MMD NRG1 FGF2
PIK3CA RAPGEF2 ZFP91 PRKAR2B RAP1A LAT TNFSF15 CHRNA7 ZNF16 MST1R FLT3 TRAF2 ELANE S100A12 PSMD10 PILRB ADCY8 SIRT1 ABI1 MMD2 LTBR CCNY CASS4 LMO4 EREG
TRAF4 CACUL1 TPD52L1 TNFRSF10A SNX9 RASSF2 CCDC88A CIB1 MAP2K3 TLR6 FGF1 PTPRC LILRA5 ADCYAP1 MAP2K1 ANGPT1 ALS2 LTB CSF1R TNFRSF10B PIK3R6 PRKAR1A PIBF1 MTOR SASH1
EZH2 TAOK3 TNFRSF1B UNC119 PDGFB FLT1 HMGA2 MAP3K4 JTB CIMAP3 SYAP1 LCP2 PRKAR2A JAK2 CARD14 ECT2 STRADB MT3 WNT5A AGAP2 PPIA GAS6 CALCA DOK7 RIPK3
STOX1
